Gene list: GOBP_RESPONSE_TO_CAFFEINE
Species: Homo sapiens
Database: MSigDB 2026.2.Hs, GO biological process
Description: response to caffeine
Exact source: GO:0031000

Members (11):
ADORA2A, CACNA1S, CAD, CASQ2, GSTM2, PRKAA1, RYR1, RYR2, RYR3, SLC8A1, TRPA1
